Organism: Macaca mulatta
Source: Gene Ontology annotations
Aspect: molecular function
Evidence codes: IBA biological aspect of ancestor; IEA electronic annotation

Genes annotated directly (2):
- A0A1D5QU76: enables, IBA; IEA
- ENOPH1 (enolase-phosphatase 1): enables, IEA; IBA

GO term: acireductone synthase activity
Catalysis of the reactions:5-methylsulfanyl-2,3-dioxopentyl phosphate + H2O = 1,2-dihydroxy-5-(methylsulfanyl)pent-1-en-3-one + phosphate.
Identifier: GO:0043874
Parent terms: is a phosphatase activity
